Module: M16.54
Species: Homo sapiens
Database: BloodGen3 blood transcription modules
Module aggregate: A6
Method: co-expression across 16 blood transcriptome conditions

Genes (40):
ACSL4, AGPS, ATL3, ATRN, BBS1, BPHL, BTG3, C1orf122, CBX5, DNAAF5, DNAJB14, FANCG, FASTKD3, FBXO5, HABP4, HLA-H, INTS13, LOC654189, HS.283402, MSH3, MTFMT, NMD3, NUAK2, POLR3A, RECQL5,
RER1, RFC4, RIF1, SMG8, THAP6, TMEM187, TMEM39A, TRAF6, TSLIG2, TXNDC11, ZC3H10, ZDHHC16, ZNF182, ZNF384, ZNF614
